Organism: Homo sapiens
Source: Gene Ontology annotations
Aspect: molecular function
Evidence codes: IBA biological aspect of ancestor; IDA direct assay; IEA electronic annotation; IPI physical interaction

Genes annotated directly (3):
- LSM10 (LSM10, U7 small nuclear RNA associated): enables, IPI with RNAcentral:URS000039C168_9606 PMID:18082603; IBA
- LSM11 (LSM11, U7 small nuclear RNA associated): enables, IDA PMID:12975319; IPI with RNAcentral:URS000039C168_9606 PMID:18082603; IEA; IBA
- SNRPD3 (small nuclear ribonucleoprotein D3 polypeptide): enables, IPI with RNAcentral:URS000039C168_9606 PMID:18082603

GO term: U7 snRNA binding
Binding to a U7 small nuclear RNA (U7 snRNA).
Identifier: GO:0071209
Parent terms: is a snRNA binding
